Organism: Rattus norvegicus
Source: Gene Ontology annotations
Aspect: biological process
Evidence codes: IBA biological aspect of ancestor; IEA electronic annotation; ISS sequence or structural similarity

Genes annotated directly (1):
- Zfp365 (zinc finger protein 365): involved in, ISS; IBA; IEA

Further genes annotated to more specific terms (1):
Dynll1

GO term: regulation of DNA strand resection involved in replication fork processing
Any process that modulates the frequency, rate or extent of DNA strand resection involved in replication fork processing.
Identifier: GO:0110026
Parent terms: is a regulation of DNA metabolic process
Regulates: regulates DNA strand resection involved in replication fork processing
Child terms with annotated genes: negative regulation of DNA strand resection involved in replication fork processing (1)
